5'-end pre-mRNA capping pathway
Homo sapiens, Rat Genome Database Pathway Ontology annotations

5'-end capping occurs earlier in transcription and, along with phosphorylation of pol II, promotes productive elongation.

Identifier: PW:0001578
Parent terms: is a mRNA maturation pathway
Evidence codes: TAS traceable author statement

Genes annotated directly (5):
- NCBP1 (nuclear cap binding protein subunit 1): TAS PMID:24354960
- NCBP2 (nuclear cap binding protein subunit 2): TAS PMID:24354960
- RAMAC (RNA guanine-7 methyltransferase activating subunit): TAS PMID:24354960
- RNGTT (RNA guanylyltransferase and 5'-phosphatase): TAS PMID:24354960
- RNMT (RNA guanine-7 methyltransferase): TAS PMID:24354960
